thrombocytopenic
Homo sapiens, Harmonizome dataset GeneRIF Biological Term Annotations

Set type: biological term
Association: gene-biological term associations from literature-supported statements describing functions of genes
Measurement: association by literature curation

Genes (63):
DNMT3B, IL6, SERPINF2, TGFBR1, IL1RN, TLR9, FAS, IL4, FGF2, NOTCH1, MBD4, ADAMTS13, CD86, MICA, IL18, ITGA2B, ITGB3, TNFSF13B, LTA, TGFB1, IL17A, JAG1, HES1, CXCR4, FCGR3A,
DNMT3AP1, VWF, LEP, CD80, TNFSF13, FOXP3, DNMT3A, CASP3, FCGR2A, CD72, DLL1, CXCR3, FCGR2C, IL18BP, IFNG, MS4A1, TGFBR2, F8, HLA-DRB1, SELP, FASLG, AHCY, TNF, CD40LG, CNR2,
IL10, CXCL11, PRF1, NOTCH2, IL12A, MIF, CTLA4, THPO, TERT, NOTCH3, FCGR2B, CXCL8, IL23A
